Organism: Homo sapiens
Source: MSigDB 2026.2.Hs, GO biological process

Members (23):
AJUBA, CHCHD2, DDAH1, DNMT3A, DRD2, EGLN1, ENO1, EPHA4, GRM5, HYOU1, KCNK2, MAP2K1, MIR145, MIR21, MIR210, NFE2L2, NOL3, PIK3CB, PINK1, ROCK2, STAT3, TMBIM6, USP19

Gene list: GOBP_REGULATION_OF_CELLULAR_RESPONSE_TO_HYPOXIA
regulation of cellular response to hypoxia
Exact source: GO:1900037
